LY6G6F (Homo sapiens): relations recorded in curated interaction databases

LY6G6F interacts with CYB5R1 (BioGRID) [PMID 33961781]; GOPC (BioGRID) [PMID 33961781]; GRB2 (IntAct/BioGRID/HPRD) [PMID 12852788]; GRB7 (IntAct/BioGRID/HPRD) [PMID 12852788]; KCTD10 (BioGRID) [PMID 33961781].